Organism: Homo sapiens
Source: Gene Ontology annotations
Aspect: biological process
Evidence codes: IDA direct assay; IEA electronic annotation; IMP mutant phenotype; ISS sequence or structural similarity

Genes annotated directly (5):
- NT5C (5', 3'-nucleotidase, cytosolic): involved in, ISS; IEA
- NT5C1A (5'-nucleotidase, cytosolic IA): acts upstream of or within, IDA PMID:11133996 | involved in, IDA PMID:11133996
- NT5C2 (5'-nucleotidase, cytosolic II): acts upstream of or within, IMP PMID:21873433 | involved in, IDA PMID:21873433
- PNP (purine nucleoside phosphorylase): acts upstream of or within, IDA PMID:6771276 | involved in, IDA PMID:6771276
- XDH (xanthine dehydrogenase): involved in, IDA PMID:1619276; IEA

GO term: IMP catabolic process
The chemical reactions and pathways resulting in the breakdown of IMP, inosine monophosphate.
Identifier: GO:0006204
Synonyms: IMP breakdown; IMP catabolism; IMP degradation
Parent terms: is a purine ribonucleotide catabolic process; is a purine ribonucleoside monophosphate catabolic process; is a IMP metabolic process
